Rdh13
Mus musculus, miEAA, NPInter mature

microRNAs (4):
mmu-miR-137-3p, mmu-miR-804, mmu-miR-1894-3p, mmu-miR-129-2-3p
